GO term: positive regulation of membrane depolarization during cardiac muscle cell action potential
Species: Homo sapiens
Database: Gene Ontology annotations
Description: Any process that activates or increases the frequency, rate or extent of membrane depolarization during a cardiac muscle cell action potential.
Identifier: GO:1900827
Synonyms: up regulation of membrane depolarization during cardiac muscle cell action potential; up-regulation of membrane depolarization during cardiac muscle cell action potential; upregulation of membrane depolarization during cardiac muscle cell action potential
Parent terms: is a regulation of membrane depolarization during cardiac muscle cell action potential; is a positive regulation of membrane depolarization
Regulates: positively regulates membrane depolarization during cardiac muscle cell action potential
Aspect: biological process
Evidence codes: IDA direct assay; ISS sequence or structural similarity

Genes annotated directly (2):
- ANK3 (ankyrin 3): involved in, ISS; ISS (occurs in cardiac muscle cell) PMID:18180363
- RANGRF (RAN guanine nucleotide release factor): involved in, IDA PMID:18184654
